Organism: Homo sapiens
Source: miEAA, miRTarBase mature

microRNAs (99):
- hsa-miR-1-5p
- hsa-miR-106a-5p
- hsa-miR-106b-5p
- hsa-miR-122-5p
- hsa-miR-1247-3p
- hsa-miR-1277-5p
- hsa-miR-1279
- hsa-miR-128-3p
- hsa-miR-1281
- hsa-miR-142-3p
- hsa-miR-148b-3p
- hsa-miR-150-5p
- hsa-miR-155-5p
- hsa-miR-17-5p
- hsa-miR-181a-5p
- hsa-miR-186-3p
- hsa-miR-190a-3p
- hsa-miR-192-5p
- hsa-miR-1976
- hsa-miR-19a-3p
- hsa-miR-19b-3p
- hsa-miR-20a-5p
- hsa-miR-20b-5p
- hsa-miR-215-5p
- hsa-miR-218-5p
- hsa-miR-223-5p
- hsa-miR-25-3p
- hsa-miR-26b-5p
- hsa-miR-27a-3p
- hsa-miR-302a-3p
- hsa-miR-302b-3p
- hsa-miR-302c-3p
- hsa-miR-302d-3p
- hsa-miR-302e
- hsa-miR-30a-5p
- hsa-miR-3163
- hsa-miR-32-5p
- hsa-miR-329-3p
- hsa-miR-340-5p
- hsa-miR-362-3p
- hsa-miR-363-3p
- hsa-miR-367-3p
- hsa-miR-372-3p
- hsa-miR-373-3p
- hsa-miR-3913-3p
- hsa-miR-3941
- hsa-miR-410-3p
- hsa-miR-4279
- hsa-miR-4282
- hsa-miR-4640-3p
- hsa-miR-4722-3p
- hsa-miR-4731-5p
- hsa-miR-4789-3p
- hsa-miR-4789-5p
- hsa-miR-489-3p
- hsa-miR-498-5p
- hsa-miR-500a-3p
- hsa-miR-5011-5p
- hsa-miR-505-5p
- hsa-miR-5089-5p
- hsa-miR-512-3p
- hsa-miR-5193
- hsa-miR-519d-3p
- hsa-miR-520a-3p
- hsa-miR-520b-3p
- hsa-miR-520c-3p
- hsa-miR-520d-3p
- hsa-miR-520e-3p
- hsa-miR-520g-3p
- hsa-miR-520h
- hsa-miR-526b-3p
- hsa-miR-548az-5p
- hsa-miR-548e-5p
- hsa-miR-548t-5p
- hsa-miR-5571-5p
- hsa-miR-5589-3p
- hsa-miR-5589-5p
- hsa-miR-5683
- hsa-miR-574-5p
- hsa-miR-587
- hsa-miR-595
- hsa-miR-603
- hsa-miR-619-5p
- hsa-miR-6504-3p
- hsa-miR-6506-5p
- hsa-miR-6727-3p
- hsa-miR-6747-3p
- hsa-miR-6778-3p
- hsa-miR-6791-3p
- hsa-miR-6826-5p
- hsa-miR-6829-3p
- hsa-miR-6835-3p
- hsa-miR-6867-5p
- hsa-miR-6874-5p
- hsa-miR-767-5p
- hsa-miR-8485
- hsa-miR-92a-3p
- hsa-miR-92b-3p
- hsa-miR-93-5p

microRNA set: SLC7A11
